Organism: Drosophila melanogaster
Source: FlyBase phenotype annotations (phenotypic class, or the anatomical structure affected)

Genes whose perturbation gives this phenotype (5):
- dom (domino): dom<k08108> PMID:9335599
- asrij (asrij): asrij<9> (third instar larval stage) PMID:34295888
- l(3)hem (lethal (3) hematopoiesis missing): l(3)hem<1> (larval stage)
- kn (knot): kn<col-1> (larval stage) PMID:23972987
- mxc (multi sex combs): mxc<1> PMID:37281385

Further genes annotated to more specific terms (3):
- Ser (Serrate)
- N (Notch)
- PPO1 (Prophenoloxidase 1)

Phenotype: prohemocyte
An immature hemocyte. It is highly basophilic, with a round to polygonal morphology and measures approximately 4 to 6 micrometers in diameter (Shrestha and Gateff, 1982). The nucleus is rich in nucleoli and is surrounded by a thin band of ribosome-rich cytoplasm (Shrestha and Gateff, 1982). In the larva, these cells can be found in the lymph gland primary lobe, or in circulation (Lanot et al., 2001).
Identifier: FBbt:00005062
Synonyms: blast cell; hematopoietic precursor cell; HSC; polygonal cell; Pr; prohaemocyte
Parent terms: is a somatic precursor cell; is a mesodermal derivative
Child terms with annotated genes: procrystal cell (3)
